GO term: positive regulation of gliogenesis
Species: Gallus gallus
Database: Gene Ontology annotations
Description: Any process that activates or increases the frequency, rate or extent of gliogenesis, the formation of mature glia.
Identifier: GO:0014015
Synonyms: up regulation of gliogenesis; up-regulation of gliogenesis; upregulation of gliogenesis
Parent terms: is a regulation of gliogenesis; is a positive regulation of neurogenesis
Regulates: positively regulates gliogenesis
Child terms with annotated genes: positive regulation of glial cell differentiation (9); positive regulation of glial cell proliferation (3); positive regulation of oligodendrocyte progenitor proliferation (1)
Aspect: biological process
Evidence codes: IEA electronic annotation

Genes annotated directly (2):
- SOX10 (SRY-box 10): involved in, IEA
- SOX8 (SRY-box 8): involved in, IEA

Further genes annotated to more specific terms (13):
CLCF1 PRKCH TGFB1 ZNF365 HES1 TNFRSF1B PRKCI LOC101748577 QKI PLAG1 BIN1 NOTCH1 LRP2
